Gene list: hnrnpul1
Organism: Homo sapiens
Source: Harmonizome dataset GeneRIF Biological Term Annotations
Set type: biological term
Association: gene-biological term associations from literature-supported statements describing functions of genes
Measurement: association by literature curation
heterogeneous nuclear ribonucleoprotein U-like 1. This gene encodes a nuclear RNA-binding protein of the heterogeneous nuclear ribonucleoprotein (hnRNP) family. This protein binds specifically to adenovirus E1B-55kDa oncoprotein. It may play an important role in nucleocytoplasmic RNA transport, and its function is modulated by E1B-55kDa in adenovirus-infected cells. Two transcript variants encoding different isoforms have been found for this gene. Additional variants have also been found, but their full-length natures have not been determined. [provided by RefSeq, Jul 2008] (NCBI Entrez Gene Database, 11100)

Genes (2):
HNRNPUL1 HNRNPUL2
